GO term: protein C-terminal leucine carboxyl O-methyltransferase activity
Species: Drosophila melanogaster
Database: Gene Ontology annotations
Description: Catalysis of the reaction: S-adenosyl-L-methionine + [protein]-L-leucine = S-adenosyl-L-homocysteine + [protein]-L-leucine methyl ester. This modification occurs only at the oxygen atoms of the free alpha carboxyl group of a leucine residue at the C-terminus of the protein.
Identifier: GO:0018423
Synonyms: protein-leucine O-methyltransferase activity
Parent terms: is a protein C-terminal carboxyl O-methyltransferase activity; is a S-adenosylmethionine-dependent methyltransferase activity
Aspect: molecular function
Evidence codes: IBA biological aspect of ancestor; IEA electronic annotation

Genes annotated directly (1):
- CG3793 (uncharacterized protein): enables, IEA; IBA
